Transcription factor: ZNF397 (zinc finger protein 397)
Species: Homo sapiens
Database: ChEA3 tissue library, innate immunity
Content: genes co-expressed with the factor in samples of this tissue

Co-expressed genes (300):
ZNF462, BMPR1B, INPP5F, SRGAP1, DPP6, NHSL1, EFNA5, ANKS1B, OSBPL6, SLC35A3, ZBTB25, RNF152, RIC8B, RIMS2, DNAL1, NEUROD1, PLAG1, ARHGEF26, ASB3, CPEB1, MAB21L3, GABBR2, SPATA17, NAALADL2, TBC1D8B,
ANK3, COL8A1, PRRT2, SIX3, PDZD8, ARID5B, RNF215, TTC19, MGA, ACVR2B, FGF12, SYT14, ZC3H8, SHISA2, DCD, AC004386.4, PLD5, EEF1A1P31, NMD3, PRKAR2A, RP11-324H7.1, OR9Q1, CNDP1, SCYL3, RP11-24B13.2,
FGF8, TMTC3, ZNF546, AC006509.7, GEMIN6, CEP41, EYA1, SLC13A5, RP11-229P13.2, CHST6, LIX1, RP11-38O23.4, FAM107A, ERBB3, CDH19, ZBTB8B, DNASE1, SPP2, KAT7, PGM5P2, SLC24A2, CLDN11, HEPACAM, CHST12, MARCKSL1P2,
SHH, ZBTB8A, KCNJ6, RP5-928E24.4, RP11-354K4.1, RPS3AP46, CTD-2062F14.2, EXPH5, RILPL1, TTLL5, ZNF280B, FANCD2, SKINT1L, PCDHA5, CRPPA, MCF2L2, RUFY2, TRMT9B, GSDMB, RPS6KA5, SLC4A1, AC008565.1, RNFT2, PTPN14, RP11-93O17.2,
GOLGA6L2, RAPGEF4, FBXL17, RP11-484L7.1, RBM22P2, SLC3A1, SAG, CFAP54, LLNLF-187D8.1, GJD2, KPNA5, FRK, SRRM4, CNOT7, HERC4, SPINK9, SLC60A2P1, ZNF688, RP5-994D16.11, REXO1L1P, HNRNPA1P54, SHOX, CDIN1, AFG2A, MARVELD3,
LETM1, Z97634.3, UBXN6, SULT1B1, RAD54L2, ETFBKMT, NRN1, CIBAR1P2, HAS2, TRIML2, PCDHB1, ZNF527, CACNA1A, INTU, TMEM45A, PDE10A, NEK5, RP11-350O14.18, RP11-628J14.1, NAV3, FSIP2, BTBD9, PLA2R1, CCNI2, GSTO2,
CYP3A5, ZSCAN30, SPIRE2, WDR43, AC073065.3, WDR31, ATP10B, RIC3, ADAMTSL3, PKP2, FANK1, CCBE1, NCAM1, KSR2, PTGR3, ODF2L, KB-1980E6.2, ZNF891, SLX4IP, ZDHHC15, RP11-325O24.5, GNAI3, TMEM212, ZNF285, MS4A2,
H4C15, HOXB13, ZNF829, PGBD4, YIPF4, GUSBP3, GDPGP1, ORC4, ZNF70, RP11-290O12.1, ZNF835, MARVELD2, MIX23, COMP, CA5A, FAM227A, GRAMD4P3, ZNF26, NOPCHAP1, SMAD9, SCN2B, COG8, NPFFR1, SMAD2, CMB9-22P13.1,
ZNF268, MGAT4C, HLA-V, EFHC1, SCRG1, RP11-358L22.2, DIP2C-AS1, ATAD3C, FGF13, ADAM32, TTPAL, DEPDC4, GOLGA6L22, AC008914.1, PPIAL4G, MYLK3, GPLD1, PCSK5, LIPH, PLEKHH2, MC2R, RP11-111M22.2, RASEF, H2BC26, SLC4A5,
GCNT3, PPM1K, DNMT3A, KLHL30, AC156455.2, CTD-2521M24.4, IGSF9, RPGRIP1L, MIPOL1, ANXA8L1, RIT1, RP11-578F21.4, POTEC, ARHGEF10, RP11-503N18.5, MECOM, METTL2A, MINAR2, GOLGA6L6, FAM228B, CYP46A1, CDHR3, U2AF1L4, TFDP2, IRAK1BP1,
ZNF426, ASTN2, RP11-814E24.1, MANSC1, AAK1, CNKSR3, MTND1P23, ZNF793, METTL21A, TLCD2, SENP5, ABCC9, RAD52, FAM221A, WDPCP, CDC27P1, HERC2P8, PLEKHA6, HERC2P5, KCNH5, LHX9, PIAS2, COL28A1, METTL8, TMEM144,
DPPA4, AC009060.1, TOGARAM2, RP11-629F19.1, MSI1, RPSAP48, SLC9A4, LCLAT1, SLC30A7, CPT1C, PRSS27, GRM2, KCNE4, TRIM59, SLC35G5, FLRT2, ZNF347, CFAP74, RP11-154D6.2, LRRC74BNL, CDKL5, ZNF83, CYP2C9, ZNF471, ZNG1C
